L-histidine transport
Homo sapiens, Gene Ontology annotations

The directed movement of a L-histidine into, out of or within a cell, or between cells, by means of some agent such as a transporter or pore.

Identifier: GO:1902024
Parent terms: is a aromatic amino acid transport; is a basic amino acid transport; is a L-amino acid transport
Child terms with annotated genes: L-histidine transmembrane export from vacuole (1)
Aspect: biological process
Evidence codes: IDA direct assay; IEA electronic annotation; ISS sequence or structural similarity

Genes annotated directly (3):
- SLC38A3 (solute carrier family 38 member 3): involved in, ISS; IEA
- SLC3A2 (solute carrier family 3 member 2): involved in, IDA PMID:11557028; IDA PMID:9751058
- SLC7A5 (solute carrier family 7 member 5): involved in, IDA PMID:10049700; IDA PMID:11557028; IDA PMID:9751058

Further genes annotated to more specific terms (1):
- SLC15A4 (solute carrier family 15 member 4)
